# TG(20:5(5Z,8Z,11Z,14Z,17Z)/18:2(9Z,12Z)/22:5(7Z,10Z,13Z,16Z,19Z))[iso6]

Organism: Homo sapiens
Source: Harmonizome dataset HMDB Metabolites of Enzymes
Set type: metabolite
Association: protein-metabolite associations by manual literature curation
Measurement: association by literature curation

Genes (26):
PLIN4, PNLIPRP3, PNLIPRP1, MOGAT2, PLB1, DGAT1, GPAT3, APOC2, CES1, PNPLA3, LIPC, PNPLA4, MOGAT3, MTTP, PNPLA2, MOGAT1, MGLL, LPL, LIPE, PNLIP, CEL, LIPF, PNLIPRP2, P4HB, LIPG,
DGAT2

Link: http://www.hmdb.ca/metabolites/HMDB10537
